Organism: Mus musculus
Source: DoRothEA
Confidence scale: A (highest, curated) to E (lowest, predicted from motifs or co-expression)

Confidence C, positive mode of regulation (18):
Usp8 Myo5b Krt15 Map3k13 Tmc5 Zfp62 Wdr55 Fbxo32 Fam3d Wipf2 Limd1 Sptbn2 Pmm2 Liph Ttc14 Wwc1 Myh14 Grb7

Transcription factor: Ehf (ets homologous factor)
